Organism: Escherichia coli K-12
Source: Gene Ontology annotations
Aspect: biological process
Evidence codes: IDA direct assay; IEA electronic annotation; IEP expression pattern; IMP mutant phenotype

Genes annotated directly (4):
- mgtL (leader peptide MgtL): acts upstream of or within, IEP PMID:29100053
- thrL (thr operon leader peptide): involved in, IEA
- speFL (leader peptide SpeFL): acts upstream of or within, IMP PMID:32094585 | involved in, IEA
- tnaC (tnaAB operon leader peptide): involved in, IMP PMID:10869076; IDA PMID:11050101; IEA

GO term: transcriptional attenuation by ribosome
A type of transcriptional regulation at the level of early termination. This process can occur only in prokaryotes, where transcription of an operon into messenger RNA and translation of that mRNA into polypeptides occur simultaneously. The general principle is that alternative mRNA secondary structures occur under different physiological conditions such as available amount of a particular amino acid. One set of conditions favors early termination of transcription. In the classic example of the trp biosynthesis operon, translation of the gene for a short, trp-containing polypeptide called the trp operon leader peptide pauses either at a trp codon (if tryptophan is scarce) or the stop codon (if trp is readily available). In the former situation transcription continues, but in the latter a Rho-independent terminator forms and reduces, or attenuates, expression of the tryptophan biosynthesis genes. Although the polypeptides encoded by leader peptide genes appear not to be stable once their translation is complete, it is suggested by recent studies that their nascent polypeptide chains interact specifically with ribosomes, specific uncharged tRNAs, or other cellular components to inhibit release at the stop codon and improve the function of transcriptional attenuation as a regulatory switch.
Identifier: GO:0031556
Synonyms: ribosome-mediated transcriptional attenuation
Parent terms: is a transcriptional attenuation
